# nucleotide transport

Organism: Caenorhabditis elegans
Source: Gene Ontology annotations
Aspect: biological process
Evidence codes: IEA electronic annotation

The directed movement of a nucleotide, any compound consisting of a nucleoside that is esterified with (ortho)phosphate, into, out of or within a cell.

Genes annotated directly (2):
- slc-25A32 (Mitochondrial folate transporter/carrier): involved in, IEA
- T09F3.2 (uncharacterized protein): involved in, IEA

Further genes annotated to more specific terms (14):
ant-1.1 ant-1.2 ant-1.3 ant-1.4 C47E12.2 clhm-1 dif-1 F17E5.2 F25B4.7 pst-1 pst-2 R07E3.4 slc-25A51 vnut-1

Identifier: GO:0006862
Parent terms: is a organophosphate ester transport; is a nucleobase-containing compound transport
Child terms with annotated genes: pyrimidine nucleotide transport (1); purine nucleotide transport (14); FAD transport (1); nucleotide transmembrane transport (13)
